GO term: regulation of nitric oxide biosynthetic process
Species: Macaca mulatta
Database: Gene Ontology annotations
Description: Any process that modulates the frequency, rate or extent of the chemical reactions and pathways resulting in the formation of nitric oxide.
Identifier: GO:0045428
Synonyms: regulation of nitric oxide anabolism; regulation of nitric oxide biosynthesis; regulation of nitric oxide formation; regulation of nitric oxide synthesis
Parent terms: is a regulation of biosynthetic process; is a regulation of nitric oxide metabolic process
Regulates: regulates nitric oxide biosynthetic process
Child terms with annotated genes: negative regulation of nitric oxide biosynthetic process (5); positive regulation of nitric oxide biosynthetic process (18)
Aspect: biological process
Evidence codes: IEA electronic annotation

Genes annotated directly (2):
- CX3CR1 (C-X3-C motif chemokine receptor 1): involved in, IEA
- NOSIP (nitric oxide synthase interacting protein): involved in, IEA

Further genes annotated to more specific terms (23):
- AGXT2 (alanine--glyoxylate aminotransferase 2)
- AKT1 (AKT serine/threonine kinase 1)
- APOE (apolipoprotein E)
- ASL (argininosuccinate lyase)
- ATP2B4 (ATPase plasma membrane Ca2+ transporting 4)
- CD36 (CD36 molecule)
- CLEC7A (C-type lectin domain containing 7A)
- CLU (clusterin)
- DDAH1 (dimethylarginine dimethylaminohydrolase 1)
- ESR1 (estrogen receptor 1)
- HSP90AA1 (heat shock protein 90 alpha family class A member 1)
- IFNG (interferon gamma)
- IL1B (interleukin 1 beta)
- INSR (insulin receptor)
- KLF4 (KLF transcription factor 4)
- OPRM1 (opioid receptor mu 1)
- PKD2 (polycystin 2, transient receptor potential cation channel)
- PTGIS (prostaglandin I2 synthase)
- ROCK2 (Rho associated coiled-coil containing protein kinase 2)
- SMAD3 (SMAD family member 3)
- TLR6 (toll like receptor 6)
- TNF (tumor necrosis factor)
- ZC3H12A (zinc finger CCCH-type containing 12A)
